Organism: Homo sapiens
Source: Probes & Drugs

Targets (12):
- GAA (alpha glucosidase): biochemical pActivity 4.55
- KMT2A (lysine methyltransferase 2A): biochemical pActivity 4.55
- MAPT (microtubule associated protein tau): biochemical pActivity 4.85
- MEN1 (menin 1): biochemical pActivity 4.55
- NFKB1 (nuclear factor kappa B subunit 1): biochemical pActivity 5.98
- NFKB2 (nuclear factor kappa B subunit 2): biochemical pActivity 5.98
- NPC1 (NPC intracellular cholesterol transporter 1): biochemical pActivity 5.5
- PAX8 (paired box 8): cellular pActivity 4.88
- RAB9A (RAB9A, member RAS oncogene family): biochemical pActivity 8.49
- RELA (RELA proto-oncogene, NF-kB subunit): biochemical pActivity 5.98
- RORC (RAR related orphan receptor C): biochemical pActivity 4.75
- SMN1 (survival of motor neuron 1, telomeric): biochemical pActivity 7.0

Compound: PD230176
